Organism: Mus musculus
Source: miEAA, GO Annotations indirect mature

microRNAs (13):
mmu-miR-124-3p mmu-miR-466k mmu-miR-122-5p mmu-miR-466n-5p mmu-miR-466i-5p mmu-miR-669m-5p mmu-miR-764-5p mmu-miR-466d-5p mmu-miR-466m-5p mmu-miR-466h-5p mmu-miR-5108 mmu-miR-466j mmu-miR-466l-5p

microRNA set: B cell costimulation (GO:0031296)
